postganglionic parasympathetic fiber development
Canis lupus familiaris, Gene Ontology annotations

The process whose specific outcome is the progression of the postganglionic portion of the parasympathetic fiber over time, from its formation to the mature structure. The parasympathetic fiber is one of the two divisions of the vertebrate autonomic nervous system. Parasympathetic nerves emerge cranially as pre ganglionic fibers from oculomotor, facial, glossopharyngeal and vagus and from the sacral region of the spinal cord. Most neurons are cholinergic and responses are mediated by muscarinic receptors. The parasympathetic system innervates, for example: salivary glands, thoracic and abdominal viscera, bladder and genitalia.

Identifier: GO:0021784
Parent terms: is a autonomic nervous system development; part of peripheral nervous system development; part of parasympathetic nervous system development
Aspect: biological process
Evidence codes: IEA electronic annotation

Genes annotated directly (1):
- GDNF (glial cell derived neurotrophic factor): involved in, IEA
